EF-hand like
Homo sapiens, Enrichr library Pfam InterPro Domains

Set type: genes whose proteins contain a domain or belong to a family
Resource: ftp://ftp.ebi.ac.uk/pub/databases/interpro/

Genes (13):
PLCL1 PLCL2 PLCB1 PLCB3 PLCD1 IPR015359 PLCZ1 PLCD4 PLCB4 PLCE1 PLCH1 PLCD3 PLCH2
